Gene list: angiomyolipoma
Species: Homo sapiens
Database: Harmonizome dataset DISEASES Text-mining Gene-Disease Association Evidence Scores
Description: A cell type benign neoplasm that from perivascular epithelioid cells. (Human Disease Ontology, DOID_3314)
Set type: disease
Association: gene-disease associations from automated text-mining of biomedical literature
Measurement: association by text-mining

Genes (65):
MLANA, TSC2, SRMS, TSC1, MTOR, RHEB, TFE3, MITF, TFEB, TYR, PRCC, CD68, PGR, PMEL, CD34, PDPN, ESR1, CTSK, PAAF1, CALD1, RPS6KB1, C1orf174, CDH16, STK10, NFYA,
KIT, RPS6KB2, SHD, KRT7, OCM2, TP53, CA9, OCM, SMUG1, KITLG, OGG1, LSR, DFFB, RPS6KA1, PAX8, AMACR, CYS1, MIR93, ENO2, AKT1, PDGFC, VEGFD, CCL24, DDIT3, CXCR6,
DEFB1, CLTC, CHGA, SIX1, F8, MIR210, NONO, RICTOR, FLI1, FLCN, AFP, CDH1, CLDN5, RPS6, CX3CL1
